GO term: connective tissue replacement involved in inflammatory response wound healing
Species: Canis lupus familiaris
Database: Gene Ontology annotations
Description: The series of events leading to growth of connective tissue when loss of tissues that are incapable of regeneration occurs, or when fibrinous exudate cannot be adequately cleared, as part of an inflammatory response.
Identifier: GO:0002248
Parent terms: is a connective tissue replacement; part of wound healing involved in inflammatory response
Aspect: biological process
Evidence codes: IEA electronic annotation

Genes annotated directly (2):
- F2R (coagulation factor II thrombin receptor): involved in, IEA
- HIF1A (hypoxia inducible factor 1 subunit alpha): involved in, IEA
